PTGER2 (Homo sapiens): relations recorded in curated interaction databases

PTGER2 interacts with APP (IntAct) [PMID 24069330]; ARRB1 (IntAct) [PMID 24069330]; ARRB2 (IntAct/BioGRID) [PMID 11418617, 24069330]; PTGDS (HPRD) [PMID 8163486]; PTGES (HPRD) [PMID 8163486]; PTGFR (HPRD) [PMID 8163486]; RYBP (BioGRID) [PMID 34316702]; SRC (BioGRID) [PMID 23242524].